cation transport (GO:0006812)
Danio rerio, FishEnrichr library GO Biological Process GeneRIF Predicted zscore

Set type: genes predicted for the term from their co-expression with genes already linked to it

Genes (63):
- ahi1 (Abelson helper integration site 1)
- aqp4 (aquaporin 4)
- bbs1 (Bardet-Biedl syndrome 1)
- bbs7 (Bardet-Biedl syndrome 7)
- bcl2l10 (BCL2 like 10)
- bdnf (brain derived neurotrophic factor)
- canx (calnexin)
- cdc14aa (cell division cycle 14Aa)
- cdkl1 (cyclin dependent kinase like 1 (CDC2 related kinase))
- cetn4 (centrin 4)
- cfap298 (cilia and flagella associated protein 298)
- cfap53 (cilia and flagella associated protein 53)
- chrna6 (cholinergic receptor, nicotinic, alpha 6)
- clcn2b (chloride voltage-gated channel 2b)
- daam1a (dishevelled associated activator of morphogenesis 1a)
- daw1 (dynein assembly factor with WD repeats 1)
- dmrt1 (doublesex and mab-3 related transcription factor 1)
- dnaaf11 (dynein axonemal assembly factor 11)
- dnaaf4 (dynein axonemal assembly factor 4)
- drc4 (dynein regulatory complex subunit 4)
- dzip1l (DAZ interacting zinc finger protein 1 like)
- emx2 (empty spiracles homeobox 2)
- esrra (estrogen related receptor alpha)
- fam49a
- fgf20a (fibroblast growth factor 20a)
- foxg1a (forkhead box G1a)
- foxj1a (forkhead box J1a)
- fxyd3 (FXYD domain containing ion transport regulator 3)
- gnb1a (G protein subunit beta 1a)
- gsdf (gonadal somatic cell derived factor)
- guca1ab.1 (guanylate cyclase activator 1Ab.1)
- hif1aa (hypoxia inducible factor 1 subunit alpha a)
- hs3st1l2 (heparan sulfate (glucosamine) 3-O-sulfotransferase 1-like 2)
- hsp90aa1.2 (heat shock protein 90 alpha family class A member 1, tandem duplicate 2)
- ift38 (intraflagellar transport 38)
- ift54 (intraflagellar transport 54)
- ift56 (intraflagellar transport 56)
- ift88 (intraflagellar transport 88 homolog)
- ildr1b (immunoglobulin like domain containing receptor 1b)
- kif17 (kinesin family member 17)
- map1b (microtubule-associated protein 1B)
- mul2 (mitochondrial E3 ubiquitin protein ligase 2)
- myo1ea (myosin IEa)
- myo6b (myosin VIb)
- ncln (nicalin)
- nqo1 (NAD(P)H dehydrogenase, quinone 1)
- odad3 (outer dynein arm docking complex subunit 3)
- opn4.1 (opsin 4.1)
- pcdh15a (protocadherin-related 15a)
- pdcd4b (programmed cell death 4b)
- phactr1 (phosphatase and actin regulator 1)
- prkcz (protein kinase C, zeta)
- prok2 (prokineticin 2)
- rbp3 (retinol binding protein 3)
- sigirr (single immunoglobulin and toll-interleukin 1 receptor (TIR) domain)
- smad3b (SMAD family member 3b)
- sqstm1 (sequestosome 1)
- stk36 (serine/threonine kinase 36 (fused homolog, Drosophila))
- sycp1 (synaptonemal complex protein 1)
- tlr5a (toll-like receptor 5a)
- ttll3 (tubulin tyrosine ligase-like family, member 3)
- unc119a1 (unc-119 lipid binding chaperone a1)
- uspl1 (ubiquitin specific peptidase like 1)
